Organism: Schizosaccharomyces pombe
Source: PomBase single-locus phenotype annotations

Genes whose perturbation gives this phenotype (4):
- ccp1 (CENP-A histone disassembly chaperone Ccp1): ccp1delta (deletion, microscopy) PMID:29899117
- dma1 (mitotic spindle checkpoint ubiquitin ligase Dma1): dma1delta (deletion, microscopy) PMID:22809626; dma1+ (wild_type, Overexpression, microscopy) PMID:22809626
- grn1 (GTPase Grn1): grn1-deltaCC (partial_amino_acid_deletion, Not assayed or wild type, cell growth assay) PMID:16251348
- nsk1 (Clp1-interacting, microtubule plus-end binding Nsk1): nsk1delta (deletion, microscopy) PMID:40406582

Phenotype: normal protein localization to nucleolus
A cell phenotype observed in the vegetative growth phase of the life cycle in which the localization of a protein to the nucleolus is normal (i.e. indistinguishable from wild type).
Identifier: FYPO:0002965
Synonyms: normal protein localisation to nucleolus; normal protein localization to nucleolus during vegetative growth
Parent terms: is a normal protein localization during vegetative growth
